Su(var)2-HP2
Drosophila melanogaster, TFLink, small- and large-scale evidence

Targets (175):
CG31998-RA, CG14464, CG41099, RpL5, Maf1, CG40045-RA, Utx, Nipped-B, Fis1, BckdhB, bip2-RA, CG41128, Tim23, CDK2AP1, mei-41, Tim17b, Cals, CG12547, CG17494-RB, IntS3, enok-RA, CG11076, CG40451-RA, hrm, Spf30,
Hcf, mRpS5, eEF1alpha1, sei, CG41623-RA, cta, Phf7, lgs, CG40191, Eph-RC, ClpP, ppk29, Arl4, RpL38, MED26, pie, Slmap, eEF5, Nipped-A, Dyrk3, ND-20, Slip1, RpS3A, Yeti, l(3)80Fg,
ND-49, CG40191-RB, CG31998, RpL39, CG40045, PlexA, Spf45, PlexB, kune, TH1, RNASEK, Stlk, Asator, DIP1-RB, RpL15, Cyp1, mthl1, CG14645, CG41378, gw, CG17691-RE, CG32016-RC, eEF1delta, plexA-RB, Ip259,
Cndp2, eIF4G1, CG10465, CG17337-RA, CG17691-RG, Lamp1, CG1344, Zip102B, Clamp, Chd3, CG41378-RA, Set1, RpL21, Parp1, d4, Ank, RpL10, Not3, Myo81F, Cadps, CG17493, CG17691-RA, Haspin, CaMKII, CtsL4,
CG33941, ova, Src42A, da, Ephrin, CG17883, Atf6, Taf3, enok, tsr, DIP1, Rsf1, Cul2, Crk, Alg-2, CG4972, MFS17, 4E-T, Rnf11, CG33062, anne, unc-13-RC, Vps11, Rad23, CG5056,
RpS27A, PMCA, BcDNA.LD22679, Klp10A, apolpp, vtd, CkIIalpha, gek, conu, CG33217, Wdfy2, Ref1, ATPsynbeta, unc-13, unc-13-RB, Arf4, CG17454-RA, SamDC, CG11360, ABCD, Eph, MSBP, ND-AGGG, sxc, eIF4B,
ND-MLRQ, Rap2l, l(3)80Fj, CaMKI, CycK, CG17490, REPTOR-BP, Zyx, gus, SNRPG, CG40439, lt, alpha-Cat, CG9577, p120ctn, MED21, mle, vtd-RA, Nubpl, Usp14, Dbp80, nonA, p120ctn-RA, CG15916, UQCR-11
